# NUCLEAR REPLISOME

Organism: Homo sapiens
Source: Enrichr library COMPARTMENTS Curated 2025
Set type: proteins located in a subcellular compartment
Resource: https://compartments.jensenlab.org/Search

Genes (13):
- MCM3 (minichromosome maintenance complex component 3)
- POLA1 (DNA polymerase alpha 1, catalytic subunit)
- POLA2 (DNA polymerase alpha 2, accessory subunit)
- POLD1 (DNA polymerase delta 1, catalytic subunit)
- POLD2 (DNA polymerase delta 2, accessory subunit)
- POLD3 (DNA polymerase delta 3, accessory subunit)
- POLD4 (DNA polymerase delta 4, accessory subunit)
- POLR1A (RNA polymerase I subunit A)
- POLR1B (RNA polymerase I subunit B)
- PRIM1 (DNA primase subunit 1)
- PRIM2 (DNA primase subunit 2)
- RPA3 (replication protein A3)
- RPA4 (replication protein A4)
